# Intrahepatic cholestasis

Organism: Homo sapiens
Source: Enrichr library Jensen DISEASES
Set type: genes associated with a disease
Resource: http://diseases.jensenlab.org/

Genes (9):
ABCB11, ABCB4, AKR1D1, AMACR, ATP8B1, CYP7B1, HSD3B7, SLC25A13, TJP2
